# attenuated familial adenomatous polyposis

Organism: Homo sapiens
Source: GenCC gene-disease validity submissions

Genes (1):
- APC (APC regulator of Wnt signaling pathway): supportive (autosomal dominant, Orphanet) PMID:17489848

Identifier: MONDO:0016362
